Organism: Rattus norvegicus
Source: Alliance of Genome Resources disease annotations
Evidence codes: IEA electronic annotation

Associated genes (4):
- Fus (Fus RNA binding protein): implicated via orthology, IEA based on FUS (Hsa)
- Fusl1 (Fus RNA binding protein like 1): implicated via orthology, IEA based on FUS (Hsa)
- Il22 (interleukin 22): implicated via orthology, IEA based on Il22 (Mmu)
- Mir155 (microRNA 155): marker via orthology, IEA based on MIR155 (Hsa)

Further genes annotated to more specific terms (1):
Ddit3

Disease: liposarcoma
A connective tissue cancer that arises in fat cells in deep soft tissue retroperitoneum and the extremities.
Identifier: DOID:3382
Synonyms: lipomatous cancer; liposarcomas; malignant lipomatous tumor; malignant tumor of Adipose tissue
Parent terms: is a sarcoma; is a connective tissue cancer; is a Adipose Tissue Neoplasms
Child terms with annotated genes: myxoid liposarcoma (1)
